Organism: Danio rerio
Source: FishEnrichr library GO Biological Process 2018
Set type: genes annotated to a Gene Ontology biological process

Genes (10):
bdnf, cel.1, mecp2, nlgn1, nlgn2a, nlgn2b, nlgn3a, nlgn3b, nlgn4xa, nlgn4xb

Gene list: presynapse assembly (GO:0099054)
